Organism: Drosophila melanogaster
Source: Alliance of Genome Resources disease annotations
Evidence codes: IEA electronic annotation

Associated genes (1):
- Ldh (Lactate dehydrogenase): implicated via orthology, IEA based on LDHA (Hsa)

Disease: glycogen storage disease XI
A glycogen storage disease that has material basis in homozygous mutation in the LDHA gene, which encodes lactate dehydrogenase, on chromosome 11p15.
Identifier: DOID:0061286
Synonyms: glycogenosis type XI; GLYCOGEN STORAGE DISEASE DUE TO LACTATE DEHYDROGENASE M-SUBUNIT DEFICIENCY; GSD11; GSD XI; lactate dehydrogenase A deficiency; lactate dehydrogenase deficiency type A
Parent terms: is a autosomal recessive disease; is a glycogen storage disease
